Organism: Danio rerio
Source: FishEnrichr library GO Molecular Function 2018
Set type: genes annotated to a Gene Ontology molecular function

Genes (25):
acat2 aco2 acod1 alad apip auh ca2 cahz echdc1 echdc2 echs1 eci1 fh gmds hacd1 hacd2 hacd3 hadhaa hadhab irg1l l3hypdh LOC100535417 park7 si:ch73-41h24 uros

Gene list: hydro-lyase activity (GO:0016836)
